cellular heat acclimation
Rattus norvegicus, Gene Ontology annotations

Any process that increases heat tolerance of a cell in response to high temperatures.

Identifier: GO:0070370
Synonyms: cellular thermotolerance
Parent terms: is a heat acclimation; is a cellular response to heat
Aspect: biological process
Evidence codes: IBA biological aspect of ancestor; IEA electronic annotation; ISO sequence orthology; ISS sequence or structural similarity

Genes annotated directly (5):
- Hsbp1 (heat shock factor binding protein 1): involved in, IBA
- Hsbp1l1 (heat shock factor binding protein 1-like 1): involved in, IBA
- Hspa1a (heat shock protein family A (Hsp70) member 1A): involved in, ISO
- Hspa1b (heat shock protein family A (Hsp70) member 1B): involved in, ISO
- Rbbp7 (RB binding protein 7, chromatin remodeling factor): involved in, ISS; IEA; ISO
